Organism: Homo sapiens
Source: miEAA, miRWalk Pathways mature

microRNAs (50):
hsa-let-7b-5p, hsa-let-7e-5p, hsa-miR-1-3p, hsa-miR-100-5p, hsa-miR-103a-3p, hsa-miR-122-5p, hsa-miR-1226-3p, hsa-miR-124-3p, hsa-miR-1245a, hsa-miR-128-3p, hsa-miR-1301-3p, hsa-miR-130b-3p, hsa-miR-130b-5p, hsa-miR-132-3p, hsa-miR-146a-5p, hsa-miR-149-5p, hsa-miR-155-5p, hsa-miR-15a-5p, hsa-miR-16-5p, hsa-miR-186-5p, hsa-miR-192-5p, hsa-miR-193b-3p, hsa-miR-197-3p, hsa-miR-19b-3p, hsa-miR-20a-5p,
hsa-miR-210-3p, hsa-miR-215-5p, hsa-miR-222-3p, hsa-miR-23b-3p, hsa-miR-24-3p, hsa-miR-26b-5p, hsa-miR-29a-3p, hsa-miR-30a-5p, hsa-miR-30c-5p, hsa-miR-31-5p, hsa-miR-320a-3p, hsa-miR-324-5p, hsa-miR-335-5p, hsa-miR-339-5p, hsa-miR-346, hsa-miR-34a-5p, hsa-miR-373-3p, hsa-miR-375-3p, hsa-miR-484, hsa-miR-615-3p, hsa-miR-744-5p, hsa-miR-92a-1-5p, hsa-miR-92a-3p, hsa-miR-93-5p, hsa-miR-99a-5p

microRNA set: hsa03440 Homologous recombination
